Pathway: Hydroxyethylpromethazine H1-Antihistamine Action
Species: Homo sapiens
Database: SMPDB, Enrichment Map gene sets
Identifier: SMP0059710

Genes (8):
GNAQ, GNB1, GNG2, HRH1, ITPR1, NFKB1, PLCB1, PRKCB
